GO term: transcytosis
Species: Canis lupus familiaris
Database: Gene Ontology annotations
Description: The directed movement of endocytosed material through the cell and its exocytosis from the plasma membrane at the opposite side.
Identifier: GO:0045056
Parent terms: is a vesicle-mediated transport; is a multicellular organismal process
Child terms with annotated genes: antigen transcytosis by M cells in mucosal-associated lymphoid tissue (1); immunoglobulin transcytosis in epithelial cells (2); amyloid-beta clearance by transcytosis (6)
Aspect: biological process
Evidence codes: IBA biological aspect of ancestor; IEA electronic annotation

Genes annotated directly (3):
- RAB17 (RAB17, member RAS oncogene family): involved in, IEA
- USO1 (USO1 vesicle transport factor): involved in, IBA; IEA
- VPS35 (VPS35 retromer complex component): involved in, IEA

Further genes annotated to more specific terms (8):
RAB5A, GP2, CLTC, RAB11A, PIGR, LRP1, LRP6, LRPAP1
